AZU1 (Homo sapiens): relations recorded in curated interaction databases

AZU1 interacts with A2M (IntAct) [PMID 17174955]; ACTB (IntAct) [PMID 17174955]; ALPP (IntAct) [PMID 17174955]; APOD (IntAct) [PMID 17174955]; ARL8B (IntAct) [PMID 17174955]; ASAH1 (IntAct) [PMID 17174955]; ATP5F1A (IntAct) [PMID 17174955]; ATP5F1B (IntAct) [PMID 17174955]; ATP6V0D1 (IntAct) [PMID 17174955]; ATP6V1A (IntAct) [PMID 17174955]; ATP6V1B2 (IntAct) [PMID 17174955]; BIN3 (IntAct/BioGRID) [PMID 26186194, 28514442]; CALR (BioGRID) [PMID 33961781]; CAPN6 (IntAct) [PMID 17174955]; CFP (IntAct) [PMID 24355864]; CKMT1A (IntAct) [PMID 17174955]; CKMT1B (IntAct) [PMID 17174955]; CLEC4G (IntAct/BioGRID) [PMID 18230642, 18624398]; CTSG (IntAct) [PMID 17174955]; CYP11A1 (IntAct) [PMID 17174955]; CYP19A1 (IntAct) [PMID 17174955]; DDOST (IntAct) [PMID 17174955]; DLST (IntAct) [PMID 17174955]; ELOA2 (BioGRID) [PMID 33961781]; ERBIN (IntAct/BioGRID) [PMID 26186194, 28514442, 33961781].
AZU1 interacts with EYA1 (BioGRID) [PMID 28675297]; FBXO2 (IntAct/BioGRID) [PMID 26186194, 28514442, 33961781]; FIGNL1 (IntAct/BioGRID) [PMID 28514442]; GAPDH (IntAct) [PMID 17174955]; GBA1 (IntAct) [PMID 17174955]; GLB1 (IntAct) [PMID 17174955]; GUSB (IntAct) [PMID 17174955]; HSPA5 (IntAct) [PMID 17174955]; HSPD1 (IntAct) [PMID 17174955]; KBTBD6 (BioGRID) [PMID 26186194, 33961781]; KBTBD7 (BioGRID) [PMID 33961781]; KLK10 (BioGRID) [PMID 33961781]; MAOA (IntAct) [PMID 17174955]; MPO (IntAct) [PMID 17174955]; OSBPL6 (IntAct/BioGRID) [PMID 26186194, 28514442, 33961781]; PRTN3 (IntAct) [PMID 17174955]; RAD21 (BioGRID) [PMID 22145905]; RHBDD1 (BioGRID) [PMID 33961781]; SCARB2 (IntAct) [PMID 17174955]; SH3GL1 (IntAct/BioGRID) [PMID 26186194, 28514442, 33961781]; SH3GL2 (IntAct/BioGRID) [PMID 26186194, 28514442, 33961781]; SLC25A5 (IntAct) [PMID 17174955]; SLC25A6 (IntAct) [PMID 17174955]; STAT3 (IntAct/BioGRID) [PMID 26186194, 28514442]; STS (IntAct) [PMID 17174955].
AZU1 interacts with TPP1 (IntAct) [PMID 17174955]; TTK (HPRD) [PMID 15304323]; UTP25 (IntAct/BioGRID) [PMID 26186194, 28514442]; VDAC1 (IntAct) [PMID 17174955]; ZNG1C (IntAct/BioGRID) [PMID 26186194, 28514442, 33961781]; ZYG11B (IntAct/BioGRID) [PMID 26186194, 28514442, 33961781].